cfa-miR-421
Canis lupus familiaris, miRDB v6.0

Method: targets predicted by MirTarget, scored from 50 to 100; a score above 80 is most likely real

Predicted targets, score 80 to 90 (64):
- BACH2 (BTB domain and CNC homolog 2)
- BNIP2 (BCL2 interacting protein 2)
- CACNA1C (calcium voltage-gated channel subunit alpha1 C)
- CAPZA1 (capping actin protein of muscle Z-line subunit alpha 1)
- CD3G (CD3 gamma subunit of T-cell receptor complex)
- CLDN11 (claudin 11)
- CTDSPL2 (CTD small phosphatase like 2)
- DLX3 (distal-less homeobox 3)
- DNAJC27 (DnaJ heat shock protein family (Hsp40) member C27)
- ERO1B (endoplasmic reticulum oxidoreductase 1 beta)
- ETS1 (ETS proto-oncogene 1, transcription factor)
- FGF10 (fibroblast growth factor 10)
- GALNT10 (polypeptide N-acetylgalactosaminyltransferase 10)
- GAS7 (growth arrest specific 7)
- GCC1 (GRIP and coiled-coil domain containing 1)
- GRK7 (G protein-coupled receptor kinase 7)
- HLCS (holocarboxylase synthetase)
- HYCC2 (hyccin PI4KA lipid kinase complex subunit 2)
- JARID2 (jumonji and AT-rich interaction domain containing 2)
- KIAA0930 (KIAA0930)
- KLF11 (KLF transcription factor 11)
- KPNA4 (karyopherin subunit alpha 4)
- LOC474791 (protein NipSnap homolog 3A)
- LRRC3B (leucine rich repeat containing 3B)
- LRRC47 (leucine rich repeat containing 47)
- MEIS2 (Meis homeobox 2)
- MYOF (myoferlin)
- NIPAL1 (NIPA like domain containing 1)
- NKIRAS1 (NFKB inhibitor interacting Ras like 1)
- NRAS (NRAS proto-oncogene, GTPase)
- NUFIP2 (nuclear FMR1 interacting protein 2)
- OSTN (osteocrin)
- PACRG (parkin coregulated)
- PAGR1 (PAXIP1 associated glutamate rich protein 1)
- PCYT1A (phosphate cytidylyltransferase 1A, choline)
- PDE4B (phosphodiesterase 4B)
- PLXDC2 (plexin domain containing 2)
- PP2D1 (protein phosphatase 2C like domain containing 1)
- PRCC (proline rich mitotic checkpoint control factor)
- PRDM11 (PR/SET domain 11)
- PROX1 (prospero homeobox 1)
- RBM41 (RNA binding motif protein 41)
- RCHY1 (ring finger and CHY zinc finger domain containing 1)
- RFX7 (regulatory factor X7)
- RUNX1T1 (RUNX1 partner transcriptional co-repressor 1)
- SCN2A (sodium voltage-gated channel alpha subunit 2)
- SGIP1 (SH3GL interacting endocytic adaptor 1)
- SRD5A2 (steroid 5 alpha-reductase 2)
- SRSF7 (serine and arginine rich splicing factor 7)
- SYT13 (synaptotagmin 13)
- THAP10 (THAP domain containing 10)
- TMCC3 (transmembrane and coiled-coil domain family 3)
- TMEM135 (transmembrane protein 135)
- TMEM43 (transmembrane protein 43)
- TMPRSS11F (transmembrane serine protease 11F)
- TOMM70 (translocase of outer mitochondrial membrane 70)
- TSC22D2 (TSC22 domain family member 2)
- TSLIG2 (tRNA splicing ligase complex subunit 2)
- TTC32 (tetratricopeptide repeat domain 32)
- TXNRD1 (thioredoxin reductase 1)
- VGLL3 (vestigial like family member 3)
- ZBTB11 (zinc finger and BTB domain containing 11)
- ZC3H12C (zinc finger CCCH-type containing 12C)
- ZNF148 (zinc finger protein 148)

Predicted targets, score 90 to 100 (17):
ADO, AKR1D1, ANKRD17, ATOSA, FAM135A, HAUS3, HMG20A, KIAA0232, MSL2, NIPBL, NPY2R, PRKAA2, REPS2, STRN3, TBC1D30, TESK2, WDR48

Transcript models since retired from RefSeq, score 80 or more (142):
XM_014109521, XM_014117211, XM_014113692, XM_549173, XM_014113687, XM_014120879, XM_005623031, XM_005627975, XM_005629614, XM_005620658, XM_845564, XM_005618446, XM_014110125, XM_005631165, XM_847779, XM_014116679, XM_005622822, XM_014109519, XM_014116678, XM_005620659, XM_014119815, XM_005623030, XM_014116677, XM_014119510, XM_014120632,
XM_005630656, XM_014109497, XM_014111041, XM_005629616, XM_014113688, XM_014110825, XM_014109780, XM_014118688, XM_005640258, XM_535503, XM_014113695, XM_014118106, XM_005631168, XM_005615814, XM_014113989, XM_014110679, XM_014118154, XM_539171, XM_005638426, XM_850065, XM_535990, XM_014109582, XM_546814, XM_014119816, XM_014108298,
XM_005638219, XM_014110864, XM_005617966, XM_005619810, XM_014113603, XM_005629615, XM_005620052, XM_014120773, XM_005626927, XM_005622821, XM_005631164, XM_005630115, XM_014111703, XM_014118686, XM_014107012, XM_005639587, XM_852092, XM_005620305, XM_014118155, XM_005638358, XM_014120880, XM_014108292, XM_848169, XM_014118687, XM_005638027,
XM_005634348, XM_014109349, XM_005634349, XM_005620197, XM_014109783, XM_005626928, XM_005627978, XM_545140, XM_540561, XM_014119814, XM_005638474, XM_005637544, XM_845216, XM_005615815, XM_014108924, XM_535940, XM_014113690, XM_014106690, XM_005629075, XM_538268, XM_014113704, XM_005638360, XM_539070, XM_014110777, XM_005631162,
XM_005619809, XM_014120766, XM_543126, XM_003431802, XM_005631161, XM_014113990, XM_014111929, XM_014111039, XM_014113689, XM_005619382, XM_014109378, XM_014110433, XM_005629618, XM_005619811, XM_014113691, XM_005631163, XM_005624306, XM_014109782, XM_005634346, XM_532888, XM_014106832, XM_535590, XM_014108297, XM_014118685, XM_014116680,
XM_005619569, XM_014113291, XM_014119813, XM_014110568, XM_014107350, XM_005629230, XM_005630655, XM_014118107, XM_536035, XM_005638902, XM_005626529, XM_014108301, XM_005631308, XM_014113698, XM_005634347, XM_005638423, XM_536302
